# Circulatory disease NEC

Organism: Homo sapiens
Source: Enrichr library PheWeb 2019
Set type: genes mapped to variants associated with a trait
Resource: http://pheweb.sph.umich.edu/

Genes (24):
AC020952.1, ACCS, ARHGAP8, BMP6, CACNA2D1, CAMK1D, COL5A1, DUSP26, FYN, HEPH, HIBCH, INPP5D, KCNT2, KLHL33, LACTB2, LRATD2, MMP20, NKX2-6, PRR5-ARHGAP8, RP11-382J12.1, SIRPA, TDRD15, TTC28, YWHAG
